Organism: Caenorhabditis elegans
Source: WormEnrichr library GO Biological Process AutoRIF Predicted zscore
Set type: genes predicted for the term from their co-expression with genes already linked to it

Genes (200):
exc-7 mnk-1 ipla-2 R11F4.1 adm-2 F28C1.3 nhr-144 C14A11.2 nhr-3 M01H9.3 rpi-2 R05G6.10 sek-1 unc-94 unc-53 B0361.9 gpd-3 mdl-1 mlk-1 nhr-126 exc-5 alh-2 nhr-45 C26D10.4 clc-6
stn-2 srr-4 cytb-5.2 msa-1 gid-2 F07H5.5 nhr-90 M163.1 natc-2 cutl-26 nhr-103 Y43F8C.3 M02E1.1 hpo-28 T01E8.1 klc-2 F46G10.2 F20D1.3 F47B8.2 gst-5 soc-3 M60.4 nhr-88 F22B7.1 srlf-12
nhr-104 ptp-1 T14B1.1 madd-2 dep-1 tpa-1 ist-1 nhr-208 C27H5.2 nhr-70 gst-15 C44H9.5 M03C11.1 unc-36 acy-3 kin-29 F35B3.7 lin-14 F32B5.6 ogt-1 nhr-183 shn-1 arrd-15 egl-44 cebp-1
nhr-42 F53C3.5 F25E2.3 F54C8.6 nhr-62 Y55B1BL.1 ZC190.4 tbc-7 C14A4.12 hir-1 Y71G10AR.4 ccch-1 pdxk-1 ctl-2 daf-4 T28D6.4 camt-1 atgp-1 C45G7.13 ztf-17 ikb-1 C24A8.6 micu-3 nhr-96 nhr-56
sem-4 T10C6.15 fbxl-1 nhr-182 islo-1 F43G6.8 ZK742.4 tub-2 frm-7 gpx-2 ubc-8 gpcp-1 nipi-4 unc-83 dip-2 F25F8.1 hda-4 toe-4 nhx-4 Y66D12A.24 arc-1 C37A5.6 F26F12.3 set-18 lea-1
vhp-1 lin-59 aakg-4 K04F10.1 K03A11.5 spv-1 acs-21 crim-1 fbxa-24 Y6E2A.4 gpa-17 pmk-3 soc-2 F53F10.1 pef-1 slc-25A37 R07G3.8 djr-1.2 nhr-4 lin-2 C35E7.4 unc-16 sup-37 tbc-14 nhl-3
toca-1 lpr-2 acs-17 scpl-3 dlk-1 nhr-14 hlh-30 T13H5.1 K05F1.6 nhr-228 K02A6.3 nhr-238 syx-2 nhr-120 gcy-22 unc-14 tps-1 gst-10 inx-10 Y9C2UA.1 mak-2 nhr-44 F47B8.3 lst-6 Y97E10AR.1
atf-4 coel-1 ZC443.3 F20D6.11 sulp-8 daf-19 Y42G9A.3 C46H11.10 bam-2 wdr-23 M03A1.8 aat-5 gst-3 unc-73 ckr-2 nhr-11 ncr-1 jph-1 B0546.3 F42C5.9 nhr-18 hsp-16.21 smp-1 nadk-1 hif-1

Gene set: glutathione metabolic process (GO:0006749)
